# juxtaparanode region of axon

Organism: Mus musculus
Source: Gene Ontology annotations
Aspect: cellular component
Evidence codes: IBA biological aspect of ancestor; IDA direct assay; IEA electronic annotation; IMP mutant phenotype; ISO sequence orthology; ISS sequence or structural similarity

A region of an axon near a node of Ranvier that is between the paranode and internode regions.

Genes annotated directly (12):
- Cntn2 (contactin 2): located in, IDA PMID:12963709
- Cntnap2 (contactin associated protein-like 2): located in, IDA PMID:11567047; IDA PMID:12963709; IDA PMID:12975355; IDA (part of CNS neuron (sensu Vertebrata); part of cerebellum) PMID:18760366; 6 more
- Dlg2 (discs large MAGUK scaffold protein 2): located in, IDA (part of neuron; part of sciatic nerve) PMID:19109503; ISO
- Dlg4 (discs large MAGUK scaffold protein 4): located in, IDA (part of neuron; part of sciatic nerve) PMID:19109503; ISO; IEA
- Epb41l3 (erythrocyte membrane protein band 4.1 like 3): located in, IDA PMID:12975355; IDA PMID:16551741; IDA PMID:21966409
- Kcna1 (potassium voltage-gated channel, shaker-related subfamily, member 1): is active in, IBA | located in, IDA PMID:12963709; IDA (part of CNS neuron (sensu Vertebrata); part of cerebellum) PMID:18760366; IDA (part of CNS neuron (sensu Vertebrata); part of main olfactory bulb) PMID:18760366; IDA (part of CNS neuron (sensu Vertebrata); part of hippocampus) PMID:18760366; 4 more
- Kcna2 (potassium voltage-gated channel, shaker-related subfamily, member 2): is active in, IBA | located in, IDA PMID:12963709; IDA (part of sciatic nerve) PMID:15102918; IDA PMID:16525039; IDA (part of CNS neuron (sensu Vertebrata); part of cerebellum) PMID:18760366; 6 more
- Kcnab1 (potassium voltage-gated channel, shaker-related subfamily, beta member 1): is active in, IBA | located in, ISO
- Kcnab2 (potassium voltage-gated channel, shaker-related subfamily, beta member 2): is active in, IBA | located in, IDA PMID:11825900; IDA PMID:12963709; ISO; IEA
- Lgi3 (leucine-rich repeat LGI family, member 3): located in, IDA PMID:35948005
- Sirt2 (sirtuin 2): located in, ISS; ISO
- Sptbn4 (spectrin beta, non-erythrocytic 4): is active in, IMP PMID:20962009

Identifier: GO:0044224
Synonyms: juxtaparanodal region; juxtaparanode
Parent terms: is a cellular anatomical structure; part of main axon
